DNA recombinase assembly
Gallus gallus, Gene Ontology annotations

The aggregation, arrangement and bonding together of strand exchange proteins (recombinases) into higher order oligomers on single-stranded DNA.

Identifier: GO:0000730
Synonyms: Rad51 nucleoprotein filament formation
Parent terms: is a protein-DNA complex assembly; is a DNA repair complex assembly; part of double-strand break repair via synthesis-dependent strand annealing
Child terms with annotated genes: meiotic DNA recombinase assembly (1)
Aspect: biological process
Evidence codes: IBA biological aspect of ancestor; IEA electronic annotation

Genes annotated directly (4):
- BRCA2 (BRCA2, DNA repair associated): involved in, IEA
- DMC1 (DNA meiotic recombinase 1): involved in, IBA
- RAD51 (RAD51 recombinase): involved in, IBA
- RAD52 (RAD52 homolog, DNA repair protein): involved in, IEA

Further genes annotated to more specific terms (1):
RAD51C
